Transcription factor: ZNF831 (zinc finger protein 831)
Species: Homo sapiens
Database: ChEA3 tissue library, ovary
Content: genes co-expressed with the factor in samples of this tissue

Co-expressed genes (300):
PIGUP1, KLHL10, RP11-23F23.3, CLDN18, FAM3A, GCSHP2, RP11-395A23.1, RP11-91J3.1, OR4A41P, RP11-760D2.13, VN1R76P, OR7E89P, CTD-2014N11.2, RP11-629B11.4, CEACAMP9, OR5B3, ZSWIM5P1, TRAV1-1, RP11-665E10.5, OR7E159P, MKNK2P1, EFCAB14P1, RP11-688H10.1, SPATA31D2P, OR4E2,
ZPBP2, RP11-30P21.2, TMEM196, DPRXP3, KRT18P51, RP11-864G5.1, MFSD1P1, MTND5P35, RP11-365D9.1, XPO6P1, ZFRP1, CTD-2381F24.1, MTCO2P11, RP11-64C12.3, MED15P6, TMEM207, SRPK2P1, OR6V1, ZNF177, RP11-1082I11.2, SKP1P3, AC004987.9, PBX2P1, FTH1P22, SEPTIN14P19,
OR7E116P, UBE2V1P6, DNAJC8P1, ARHGAP40, RP11-18M17.1, OR14J1, CTD-2158P22.1, TRIM60P18, ANKK1, WFDC11, LINC00266-2P, SPANXN1, RPL23AP25, FABP2, RPL36AP43, AC009963.5, ANKDD1B, RPL7AP26, H2AZP4, CDC27P1, IL17RE, MTND1P28, PMS2P4, P2RY10, BCAS2P2,
AC105342.1, DPH3P1, ZNF75BP, MTND5P6, RP11-503N18.5, CD33, RP11-428G5.7, TRAV8-3, FPGT-TNNI3K, HNRNPA3P11, TMX2-CTNND1, KRT8P31, DDX43P1, RP11-369K16.1, ZNF10, AE000660.4, KCNK4, OR4A19P, GAPDHP71, RP13-401N8.3, BTBD10P1, VPS54, SCLY, RPL10AP1, PLD4,
ASCL3, OR2A13P, FAR1P1, MYT1, SYNPR, RP11-69L16.6, AC090602.2, POLE, OSTCP8, SHANK1, SH2D4A, METTL14, RP3-499B10.3, CYP4F12, TMA16P2, HNRNPA1P49, ATP6V0A4, SNAPC5, RP11-382B18.3, EIF2B1, AC019070.1, FAM221B, ITM2BP1, STOX1, KRT19P2,
KCNAB1, KRT37, C3orf86P, GTF2IRD2P1, SLC9A8, RP11-3K24.1, OR4K7P, KRTAP3-1, CD28, CD300LD, AC005517.3, ZNF90P1, CFAP91, OACYLP, MTND5P7, CSMD2, ZCWPW1, RTEL1P1, CASTOR3P, ZNF841, PRKG1, LRRC39, ABC7-42418200C9.1, CTD-2313D3.1, ZNF224,
RP11-309P22.1, RP11-157J24.1, CLEC3A, RP11-686G8.1, SLC22A11, EBF2, AC093106.4, URGCP, FAM133DP, FHIT, GUCA1C, MROH1, AC156455.2, RP11-146E13.5, RLIMP1, ARG2, RUFY3, SP3P, RP5-1065J22.4, MRPS31, PTH1R, XXBAC-BPG181M17.5, RGS17, GOLGA6L17P, CCSER1,
RP11-486B10.4, TRPV4, CYP2A7, YWHAQP5, CCL23, RP3-425P12.4, CFAP107, RP4-593M8.1, TMEM255A, RBP7, ENSAP2, ZNF584, ZNF280A, PLA2G4C, GFI1B, RP11-1223D19.2, TEX55, OR1X5P, IFT20, PSMC1P13, REXO1L4P, MTHFD2P4, CARS1P1, HMGB3P12, VHLL,
CTD-2522B17.8, IQCB2P, RP11-1060J15.5, BP-2171C21.6, ACSF3, CDK10, RP11-209A2.1, OR6F1, WBP11P1, RP11-449H3.1, OR1P1, DIRC1, RPL21P18, CLIP2, SMAP2, RP11-41L14.1, FGFR3P1, RP11-113K21.3, RPL21P40, ITIH6, RP11-423F24.3, GPR82, NOL8P1, AKAP4, CD8B,
RPL21P123, MED17, YWHAEP7, RP11-90P5.1, OR7E161P, OR6S1, RP11-433P17.1, TUBBP1, AC073135.4, OR2BH1P, MAGEE1, SLC22A16, RP11-950K24.2, KRT18P33, BTF3L4P1, TARDBPP1, PRPF6, RPS15AP11, RP11-651J20.1, IMPDH1P6, HNRNPA1P22, SENP6, AC006028.11, IDI2, SEPTIN7P9,
RP11-288K12.1, AKAP10, KLK3, RP1-102E24.6, TPT1P4, CH17-8C20.5, RP11-71H17.1, FGF14, MTTP, MTCO2P23, VN1R83P, DZANK1, PTGES3L, AC068657.2, RPL7L1P9, GLIPR1L2, SHISAL1, MTND1P14, ZG16, RP11-136I13.1, KCNN2, CICP22, SCML4, GARIN3, EFCAB3,
CENPBD1P, RP11-244E17.1, CIMIP7, B3GALNT1P1, FXYD7, SSX1, BHLHE22, RPL23AP2, KDM1B, DHDDS, TAS2R40, RPN1, YBX1P8, METTL8P1, RP11-458I7.1, ANGEL2, HHAT, PTTG2, RAF1, HAP1, YWHAEP5, PSMD12P1, BRAP, TMEM179, ZNF592
